Gene set: Insect_tracheal_system
Species: Homo sapiens
Database: Enrichr library Jensen TISSUES
Set type: genes or proteins expressed in a tissue or cell type
Resource: http://tissues.jensenlab.org/

Genes (10):
PALS2, HNRNPC, NINJ1, ADGRV1, MSN, FIBP, SP2, AOPEP, HSA-MIR-190A-5P, SCRIB
